gga-miR-1552-3p
Gallus gallus, miRDB v6.0

Method: targets predicted by MirTarget, scored from 50 to 100; a score above 80 is most likely real

Predicted targets, score 80 to 90 (47):
- CTDSPL2 (CTD small phosphatase like 2)
- TSEN15 (tRNA splicing endonuclease subunit 15)
- CEP120 (centrosomal protein 120)
- C5orf24 (C5orf24 homolog)
- C6orf62 (C6orf62 homolog)
- ZNF608 (zinc finger protein 608)
- ZFAND1 (zinc finger AN1-type containing 1)
- ATP9B (ATPase phospholipid transporting 9B (putative))
- SCOC (short coiled-coil protein)
- WDTC1 (WD and tetratricopeptide repeats 1)
- MEX3A (mex-3 RNA binding family member A)
- NEXMIF (neurite extension and migration factor)
- KCNV1 (potassium voltage-gated channel modifier subfamily V member 1)
- ELOVL6 (ELOVL fatty acid elongase 6)
- PRCC (papillary renal cell carcinoma (translocation-associated))
- PHF6 (PHD finger protein 6)
- BTBD3 (BTB domain containing 3)
- FBXO45 (F-box protein 45)
- CCSAP (centriole, cilia and spindle associated protein)
- CAST (calpastatin)
- NET1 (neuroepithelial cell transforming 1)
- AGTPBP1 (ATP/GTP binding protein 1)
- VSNL1 (visinin like 1)
- ANKRD28 (ankyrin repeat domain 28)
- H3-3B (H3.3 variant histone B)
- HMGCR (3-hydroxy-3-methylglutaryl-CoA reductase)
- XKR4 (XK related 4)
- CCNT2 (cyclin T2)
- FAM155A (family with sequence similarity 155 member A)
- FBXO30 (F-box protein 30)
- MCHR1 (melanin-concentrating hormone receptor 1)
- CCDC47 (coiled-coil domain containing 47)
- OVOA (ovomucin subunit alpha)
- STK10 (serine/threonine kinase 10)
- IMPA2 (inositol monophosphatase 2)
- SLC35E1 (solute carrier family 35 member E1)
- CSMD1 (CUB and Sushi multiple domains 1)
- LCLAT1 (lysocardiolipin acyltransferase 1)
- FUT9 (fucosyltransferase 9)
- CLMP (CXADR like membrane protein)
- SHISA1 (shisa like 1)
- SULF1 (sulfatase 1)
- PDIK1L (PDLIM1 interacting kinase 1 like)
- CARMIL1 (capping protein regulator and myosin 1 linker 1)
- ZFYVE26 (zinc finger FYVE-type containing 26)
- TSPAN13 (tetraspanin 13)
- KTI12 (KTI12 chromatin associated homolog)

Predicted targets, score 90 to 100 (16):
- CBFB (core-binding factor beta subunit)
- EEF2K (eukaryotic elongation factor 2 kinase)
- KLF6 (Kruppel like factor 6)
- SCARB2 (scavenger receptor class B member 2)
- CREB1 (cAMP responsive element binding protein 1)
- UBE2N (ubiquitin conjugating enzyme E2 N)
- MYOZ3 (myozenin 3)
- PTPN2 (protein tyrosine phosphatase non-receptor type 2)
- FAM49B (family with sequence similarity 49 member B)
- WDR47 (WD repeat domain 47)
- TAGLN3 (transgelin 3)
- ZFYVE9 (zinc finger FYVE-type containing 9)
- PCNX2 (pecanex 2)
- SDC1 (syndecan 1)
- MAPRE2 (microtubule associated protein RP/EB family member 2)
- CWF19L2 (CWF19 like cell cycle control factor 2)

Transcript models since retired from RefSeq, score 80 or more (23):
XM_004935234, XM_004935581, XM_004949217, XM_004949695, XM_015275777, XM_015276165, XM_015276166, XM_015278117, XM_015278901, XM_015280300, XM_015280306, XM_015280307, XM_015280309, XM_015281255, XM_015283526, XM_015283527, XM_015283984, XM_015284293, XM_015284294, XM_015284303, XM_015286808, XM_015286809, XM_416296
